GO term: cellular_component
Species: Gallus gallus
Database: Gene Ontology annotations
Description: A location, relative to cellular compartments and structures, occupied by a macromolecular machine. There are three types of cellular components described in the gene ontology: (1) the cellular anatomical entity where a gene product carries out a molecular function (e.g., plasma membrane, cytoskeleton) or membrane-enclosed compartments (e.g., mitochondrion); (2) virion components, where viral proteins act, and (3) the stable macromolecular complexes of which gene product are parts (e.g., the clathrin complex).
Identifier: GO:0005575
Synonyms: cell or subcellular entity; cellular component
Child terms with annotated genes: protein-containing complex (4239); cellular anatomical structure (14215)
Aspect: cellular component
Further genes annotated only to more specific terms: 14466
Evidence codes: ND no data

Genes annotated directly: is active in, ND (7):
SPERT, TBK1, ST7L, OAF, TMEM258, CDPF1, MYCT1
